Organism: Homo sapiens
Source: Enrichr library Reactome 2022
Set type: genes taking part in a curated pathway
Resource: https://reactome.org/download-data

Genes (1383):
A4GNT, AAAS, ABRAXAS1, ABRAXAS2, ACTL6A, ACTR10, ACTR1A, ACTR5, ACTR8, ADAM10, ADAMTS1, ADAMTS10, ADAMTS12, ADAMTS13, ADAMTS14, ADAMTS15, ADAMTS16, ADAMTS17, ADAMTS18, ADAMTS19, ADAMTS2, ADAMTS20, ADAMTS3, ADAMTS4, ADAMTS5,
ADAMTS6, ADAMTS7, ADAMTS8, ADAMTS9, ADAMTSL1, ADAMTSL2, ADAMTSL3, ADAMTSL4, ADAMTSL5, ADRB2, ADRM1, AGBL1, AGBL2, AGBL3, AGBL4, AGBL5, AGTPBP1, AHSG, ALB, ALG1, ALG10B, ALG11, ALG12, ALG13, ALG14,
ALG2, ALG3, ALG5, ALG6, ALG8, ALG9, ALPG, ALPL, ALPP, AMBN, AMDHD2, AMELX, AMFR, AMTN, ANK1, ANK2, ANK3, ANKRD28, ANKRD9, ANO8, APLP2, APOA1, APOA5, APOB, APOE,
APOL1, APP, ARCN1, AREG, ARF3, ARF4, ARF5, ARFGAP1, ARFGAP2, ARFGAP3, ARRB1, ARRB2, ARSA, ARSB, ARSD, ARSF, ARSG, ARSH, ARSI, ARSJ, ARSK, ARSL, ART3, ART4, ASB1,
ASB10, ASB11, ASB12, ASB13, ASB14, ASB15, ASB16, ASB17, ASB18, ASB2, ASB4, ASB5, ASB6, ASB7, ASB8, ASB9, ASGR1, ASGR2, ASXL1, ASXL2, ATXN3, ATXN3L, ATXN7, AURKA, AURKB,
AXIN1, AXIN2, B3GALNT2, B3GLCT, B3GNT2, B3GNT3, B3GNT4, B3GNT5, B3GNT6, B3GNT7, B3GNT8, B3GNT9, B4GALNT2, B4GALT1, B4GALT2, B4GALT3, B4GALT4, B4GALT5, B4GALT6, B4GAT1, BABAM1, BABAM2, BARD1, BCL10, BECN1,
BET1, BET1L, BGLAP, BIRC2, BIRC3, BIRC5, BLM, BMP15, BMP4, BPIFB2, BRCA1, BRCC3, BST1, BTBD1, BTBD6, BTRC, C1GALT1, C1GALT1C1, C3, C4A, CALM1, CALR, CALU, CAMKMT, CAND1,
CANX, CAPZA1, CAPZA2, CAPZA3, CAPZB, CARD16, CASP8AP2, CBX2, CBX4, CBX5, CBX8, CCDC22, CCDC8, CCNA1, CCNA2, CCNF, CCP110, CD109, CD52, CD55, CD59, CDC20, CDC25A, CDC34, CDC73,
CDCA8, CDH2, CDK1, CDKN2A, CEACAM5, CEACAM7, CETN2, CFAP73, CFP, CFTR, CHD3, CHGA, CHGB, CHML, CHRDL1, CHST10, CHST4, CHST8, CISH, CKAP4, CLSPN, CMAS, CNIH1, CNIH2, CNIH3,
CNKSR3, CNTN3, CNTN4, CNTN5, COG1, COG2, COG3, COG4, COG5, COG6, COG7, COG8, COL7A1, COMMD1, COMMD10, COMMD2, COMMD3, COMMD3-BMI1, COMMD4, COMMD5, COMMD6, COMMD7, COMMD8, COMMD9, COPA,
COPB1, COPB2, COPE, COPG1, COPG2, COPS2, COPS3, COPS4, COPS5, COPS6, COPS7A, COPS8, COPZ1, COPZ2, CP, CPM, CREBBP, CSF1, CSNK1D, CST3, CTBP1, CTR9, CTSA, CTSC, CTSZ,
CUL1, CUL2, CUL3, CUL4A, CUL4B, CUL5, CUL7, CUL9, CXXC1, CYLD, DAD1, DAG1, DAXX, DCAF10, DCAF11, DCAF13, DCAF16, DCAF17, DCAF4, DCAF5, DCAF6, DCAF7, DCAF8, DCTN1, DCTN2,
DCTN3, DCTN4, DCTN5, DCTN6, DCUN1D1, DCUN1D2, DCUN1D3, DCUN1D4, DCUN1D5, DDA1, DDB1, DDB2, DDOST, DDX17, DDX5, DERL1, DERL2, DHDDS, DHPS, DMTF1, DNAJC24, DNAJC3, DNMT1, DNMT3A, DNMT3B,
DOHH, DOLK, DOLPP1, DPAGT1, DPH1, DPH2, DPH3, DPH5, DPH6, DPH7, DPM1, DPM2, DPM3, DTL, DYNC1H1, DYNC1I1, DYNC1I2, DYNC1LI1, DYNC1LI2, DYNLL1, DYNLL2, EDEM1, EDEM2, EDEM3, EEF1A1,
EEF1AKMT1, EEF1AKMT2, EEF2, EEF2KMT, EGFL7, EID3, EIF5A2, EIF5AL1, ELOB, ELOC, ENAM, ENGASE, EP300, EPAS1, ERCC8, ESR1, ETFB, ETFBKMT, EVA1A, F5, F7, F8, F9, FAM110A, FAM20A,
FAM20C, FBN1, FBXL12, FBXL13, FBXL14, FBXL15, FBXL16, FBXL18, FBXL19, FBXL20, FBXL22, FBXL3, FBXL4, FBXL5, FBXL7, FBXL8, FBXO10, FBXO11, FBXO15, FBXO17, FBXO2, FBXO21, FBXO22, FBXO27, FBXO30,
FBXO31, FBXO32, FBXO4, FBXO40, FBXO41, FBXO44, FBXO6, FBXO7, FBXO9, FBXW10, FBXW11, FBXW12, FBXW2, FBXW4, FBXW5, FBXW7, FBXW8, FBXW9, FCSK, FEM1B, FEM1C, FGA, FGF23, FGG, FKBP8,
FN1, FN3K, FN3KRP, FOLR2, FOXK1, FOXK2, FOXL2, FOXO4, FPGT, FSTL1, FSTL3, FUCA1, FUCA2, FUOM, FURIN, FUT3, FUT8, GALNT1, GALNT10, GALNT11, GALNT12, GALNT14, GALNT18, GALNT2, GALNT3,
GALNT5, GALNT6, GALNT8, GALNT9, GALNTL5, GALNTL6, GAN, GANAB, GAS6, GATA3, GCNT1, GCNT3, GCNT4, GCNT7, GFPT1, GFPT2, GFUS, GGCX, GLB1, GMDS, GMPPA, GMPPB, GNE, GNPNAT1, GOLGA2,
GOLGB1, GOLM1, GORASP1, GOSR1, GOSR2, GP2, GPAA1, GPC3, GPIHBP1, GPLD1, GPR75-ASB3, GPS1, GRIA1, H2AC1, H2AC11, H2AC12, H2AC14, H2AC19, H2AC20, H2AC21, H2AC25, H2AC4, H2AC6, H2AC7, H2BC1,
H2BC11, H2BC12, H2BC13, H2BC14, H2BC15, H2BC17, H2BC18, H2BC21, H2BC26, H2BC3, H2BC4, H2BC5, H2BC9, H4C15, HCFC1, HDAC1, HDAC2, HDAC4, HDAC7, HERC2, HGS, HIC1, HIF1A, HIF3A, HIPK2,
HLA-A, HLA-B, HLTF, HNRNPC, HNRNPK, HRC, HSP90B1, HSPA8, ICMT, IDE, IFIH1, IGFBP1, IGFBP3, IGFBP4, IGFBP5, IGFBP7, IKBKE, IKBKG, IL33, IL6, INCENP, ING3, INO80, INO80B, INO80C,
INO80D, INO80E, INS, ITIH2, IZUMO1R, JOSD1, JOSD2, KAT2A, KAT2B, KBTBD13, KBTBD6, KBTBD7, KBTBD8, KCTD6, KCTD7, KDELR1, KDELR2, KDELR3, KDM1B, KEAP1, KIN, KLHL11, KLHL13, KLHL2, KLHL20,
KLHL21, KLHL22, KLHL25, KLHL3, KLHL41, KLHL42, KLHL5, KLHL9, KNG1, KTN1, L3MBTL2, LAMB1, LAMC1, LARGE1, LARGE2, LEO1, LGALS1, LHB, LMAN1, LMAN1L, LMAN2, LMAN2L, LMNB2, LMO7, LOC124905743,
LRR1, LRRC41, LRRC49, LSAMP, LTBP1, LY6D, LY6E, LY6G6C, LY6G6F, LY6H, LY6K, LYPD1, LYPD2, LYPD3, LYPD4, LYPD5, LYPD6B, LYPD8, MAGT1, MAN1A1, MAN1A2, MAN1B1, MAN1C1, MAN2A1, MAN2A2,
MANEA, MAP3K7, MARCHF6, MAT2B, MATN3, MAVS, MBD1, MBD5, MBD6, MBTPS1, MCFD2, MCRS1, MDC1, MDGA1, MDGA2, MDM2, MDM4, MELTF, MEN1, MEPE, METTL21A, METTL22, MFGE8, MGAT4A, MGAT4B,
MGAT4C, MGAT5, MIA3, MITF, MLEC, MOGAT1, MOGAT2, MOGAT3, MOGS, MPDU1, MPZ, MRTFA, MSLN, MTA1, MUC1, MUC12, MUC13, MUC15, MUC16, MUC17, MUC19, MUC2, MUC20, MUC21, MUC3B,
MUC4, MUC5AC, MUC5B, MUC6, MUC7, MUCL1, MUL1, MVD, MXRA8, MYC, MYSM1, NAE1, NAGK, NANP, NANS, NAPG, NAPSA, NCOA1, NCOA2, NCOR2, NDC1, NEDD8, NEGR1, NEU2, NEU3,
NEU4, NEURL2, NFE2L2, NFKB2, NFKBIA, NFRKB, NGLY1, NICN1, NLRP3, NOD1, NOD2, NOP58, NOTUM, NPL, NPLOC4, NPM1, NR1H2, NR1H3, NR1H4, NR1I2, NR2C1, NR3C1, NR3C2, NR4A2, NR5A1,
NR5A2, NRIP1, NRN1, NRN1L, NSF, NSMCE1, NSMCE2, NSMCE3, NSMCE4A, NTM, NTNG2, NUB1, NUCB1, NUDT14, NUP107, NUP133, NUP153, NUP155, NUP160, NUP188, NUP205, NUP210, NUP214, NUP35, NUP37,
NUP42, NUP43, NUP50, NUP54, NUP58, NUP62, NUP85, NUP88, NUP93, NUP98, NUS1, OBSL1, OGT, OPCML, OS9, OTOA, OTUB1, OTUB2, OTUD3, OTUD5, OTUD7A, OTUD7B, OTULIN, P4HB, PAF1,
PARK7, PARP1, PCGF2, PCNA, PCSK9, PDIA3, PDIA6, PENK, PEX10, PEX12, PEX13, PEX14, PEX2, PEX5, PGAP1, PGM3, PGR, PHC1, PHC2, PHC3, PIAS1, PIAS2, PIAS3, PIAS4, PIGA,
PIGB, PIGC, PIGF, PIGG, PIGH, PIGK, PIGL, PIGM, PIGN, PIGO, PIGP, PIGQ, PIGS, PIGT, PIGU, PIGV, PIGW, PIGX, PIGY, PIGZ, PLAUR, PLET1, PMEPA1, PML, PMM1,
PMM2, PNPLA2, POC1B-GALNT4, POFUT2, POLG2, POLR1A, POM121, POM121C, POMGNT1, POMGNT2, POMK, POMT1, POMT2, POTEF, PPARA, PPARG, PPARGC1A, PPP3CA, PPP6C, PPP6R1, PPP6R3, PREB, PRKCSH, PRKDC, PRKN,
PRMT3, PRND, PROC, PROS1, PROZ, PRSS21, PRSS23, PRSS41, PSCA, PSMA1, PSMA2, PSMA3, PSMA4, PSMA5, PSMA6, PSMA7, PSMA8, PSMB1, PSMB10, PSMB11, PSMB2, PSMB3, PSMB4, PSMB5, PSMB6,
PSMB7, PSMB8, PSMB9, PSMC1, PSMC2, PSMC3, PSMC4, PSMC5, PSMC6, PSMD10, PSMD11, PSMD12, PSMD13, PSMD14, PSMD2, PSMD3, PSMD4, PSMD5, PSMD6, PSMD7, PSMD8, PSMD9, PSME1, PSME2, PSME3,
PSME4, PSMF1, PTEN, PTGES2, PTP4A2, PTRH2, PUM2, QSOX1, QTGAL, RAB10, RAB11A, RAB12, RAB13, RAB14, RAB15, RAB17, RAB18, RAB19, RAB1A, RAB1B, RAB20, RAB21, RAB22A, RAB23, RAB24,
RAB25, RAB26, RAB27A, RAB27B, RAB29, RAB2A, RAB2B, RAB30, RAB31, RAB32, RAB33A, RAB33B, RAB34, RAB35, RAB36, RAB37, RAB38, RAB39A, RAB39B, RAB3A, RAB3B, RAB3C, RAB3D, RAB40A, RAB40B,
RAB40C, RAB41, RAB43, RAB44, RAB4A, RAB5A, RAB5B, RAB5C, RAB6A, RAB6B, RAB7A, RAB7B, RAB8A, RAB8B, RAB9A, RAB9B, RABGGTA, RABGGTB, RAD18, RAD21, RAD23A, RAD23B, RAD52, RAET1G, RAET1L,
RANBP2, RANGAP1, RARA, RBBP5, RBBP7, RBX1, RCE1, RCN1, RECK, RELA, RENBP, RFT1, RHOA, RHOT1, RIGI, RING1, RIPK1, RIPK2, RNASE7, RNF103, RNF123, RNF128, RNF135, RNF139, RNF144A,
RNF146, RNF152, RNF168, RNF181, RNF185, RNF2, RNF20, RNF40, RNF5, RNF7, RORA, RPN1, RPN2, RPS2, RPS27A, RRAGA, RTF1, RTN4RL1, RTN4RL2, RUVBL1, RWDD3, RXRA, SAE1, SAFB, SAR1B,
SATB1, SATB2, SBSPON, SCFD1, SCG2, SCG3, SCMH1, SDC2, SEC13, SEC16A, SEC16B, SEC22A, SEC22B, SEC22C, SEC23A, SEC23IP, SEC24A, SEC24B, SEC24C, SEC24D, SEC31A, SEH1L, SEL1L, SELENOS, SEM1,
SEMA5A, SEMA5B, SENP1, SENP2, SENP5, SENP8, SERPINA1, SERPINA10, SERPINC1, SERPIND1, SGPP2, SHISA5, SHPRH, SIAH2, SIN3A, SKIC8, SKP1, SKP2, SLC17A5, SLC35A1, SLC35C1, SLPI, SMAD1, SMAD2, SMAD3,
SMAD4, SMAD7, SMC1A, SMC3, SMC5, SMC6, SMURF2, SNX3, SOCS2, SOCS3, SOCS5, SOCS6, SP100, SP3, SPACA4, SPARCL1, SPON1, SPON2, SPRN, SPSB1, SPSB2, SPSB3, SPSB4, SPTA1, SPTAN1,
SPTB, SPTBN1, SPTBN2, SPTBN4, SPTBN5, SQSTM1, SRD5A3, ST3GAL1, ST3GAL2, ST3GAL3, ST3GAL4, ST3GAL5, ST3GAL6, ST6GAL1, ST6GAL2, ST6GALNAC1, ST6GALNAC2, ST6GALNAC3, ST6GALNAC4, ST6GALNAC5, ST6GALNAC6, ST8SIA1, ST8SIA2, ST8SIA3, ST8SIA4,
ST8SIA5, ST8SIA6, STAG2, STAM, STAM2, STAMBP, STAMBPL1, STC2, STS, STT3A, STX17, STX5, SUDS3, SUMF1, SUMF2, SUMO1, SUMO2, SUZ12, SVBP, SYVN1, TAB1, TADA2B, TADA3, TAF10, TAF9B,
TANK, TBC1D20, TDG, TECTA, TECTB, TEX101, TF, TFAP2A, TFAP2B, TFAP2C, TFG, TFPT, TGFA, TGFB1, TGFBR1, TGFBR2, TGOLN2, THBS1, THBS2, THRA, THRB, THSD1, THSD4, THSD7A, THSD7B,
THY1, TIMP1, TMED2, TMED3, TMED7, TMED9, TMEM115, TMEM129, TMEM132A, TNFAIP3, TNIP1, TNIP2, TNIP3, TNKS, TNKS2, TNNI3, TOMM20, TOMM70, TOP1, TOP2A, TOP2B, TOPORS, TP53, TP53BP1, TPGS1,
TPGS2, TPR, TPST1, TPST2, TRAF3, TRAF6, TRAPPC1, TRAPPC10, TRAPPC2, TRAPPC2L, TRAPPC3, TRAPPC4, TRAPPC5, TRAPPC6A, TRAPPC6B, TRAPPC9, TRIM13, TRIM25, TRIM26, TRIM27, TRIM28, TRIM4, TRRAP, TTF2, TTL,
TTLL1, TTLL10, TTLL11, TTLL12, TTLL13, TTLL2, TTLL3, TTLL4, TTLL6, TTLL7, TTLL8, TTLL9, TUBA1A, TUBA1B, TUBA1C, TUBA3C, TUBA3D, TUBA3E, TUBB, TUBB2A, TUBB2B, TUBB3, TUBB4A, TUBB4B, TUBB6,
TUBB8, TUBB8B, TULP4, TUSC3, UAP1, UBA1, UBA2, UBA3, UBA52, UBA6, UBB, UBC, UBD, UBE2A, UBE2B, UBE2C, UBE2D1, UBE2D2, UBE2D3, UBE2E1, UBE2E3, UBE2F, UBE2G1, UBE2G2, UBE2H,
UBE2I, UBE2J2, UBE2K, UBE2L3, UBE2M, UBE2N, UBE2Q2, UBE2R2, UBE2S, UBE2T, UBE2V2, UBE2W, UBE2Z, UBXN1, UBXN7, UCHL1, UCHL3, UCHL5, UFD1, UGGT1, UGGT2, UHRF2, UIMC1, ULBP2, UMOD,
USO1, USP11, USP12, USP13, USP14, USP15, USP17L1, USP17L10, USP17L11, USP17L12, USP17L13, USP17L15, USP17L17, USP17L18, USP17L19, USP17L2, USP17L20, USP17L21, USP17L22, USP17L24, USP17L3, USP17L4, USP17L5, USP17L8, USP18,
USP19, USP2, USP20, USP22, USP24, USP25, USP26, USP28, USP3, USP30, USP32, USP33, USP34, USP37, USP4, USP42, USP44, USP47, USP48, USP49, USP5, USP7, USP8, USP9X, VASH1,
VASH2, VCAN, VCP, VCPIP1, VCPKMT, VDAC1, VDAC2, VDR, VGF, VHL, VNN1, VNN2, VWA1, WAC, WDR20, WDR48, WDR5, WDTC1, WFS1, WRN, WSB1, WSB2, XPC, XPNPEP2, XRCC4,
YKT6, YOD1, YY1, ZBED1, ZBTB16, ZBTB35, ZNF350, ZRANB1

Gene list: Post-translational Protein Modification R-HSA-597592
